Compound: Gimeracil
Species: Homo sapiens
Database: DSigDB
Evidence: text mining of abstracts

Genes named with it (2):
- DPYS (dihydropyrimidinase): PMID 23313143, 21378348, 22510597, 20584556, 21968463, 21668582
- RPN2 (ribophorin II): PMID 22241359, 21464771, 22641676, 20841935, 23710321, 22020317
